# regulation of cellular extravasation

Organism: Rattus norvegicus
Source: Gene Ontology annotations
Aspect: biological process
Evidence codes: IMP mutant phenotype

Any process that modulates the frequency, rate, or extent of cellular extravasation.

Genes annotated directly (1):
- Selp (selectin P): involved in, IMP PMID:12081568

Further genes annotated to more specific terms (46):
- Adam8 (ADAM metallopeptidase domain 8)
- Il27ra (interleukin 27 receptor subunit alpha)
- Lyve1 (lymphatic vessel endothelial hyaluronan receptor 1)
- Abr (ABR activator of RhoGEF and GTPase)
- Ccl28 (C-C motif chemokine ligand 28)
- Cd47 (Cd47 molecule)
- Ccl21 (C-C motif chemokine ligand 21)
- Bcr (BCR activator of RhoGEF and GTPase)
- Cd99 (CD99 molecule (Xg blood group))
- Ptger4 (prostaglandin E receptor 4)
- Jam3 (junctional adhesion molecule 3)
- Med23 (mediator complex subunit 23)
- Sell (selectin L)
- Ripk3 (receptor-interacting serine-threonine kinase 3)
- Pecam1 (platelet and endothelial cell adhesion molecule 1)
- Chst2 (carbohydrate sulfotransferase 2)
- Fut9 (fucosyltransferase 9)
- Chst4 (carbohydrate sulfotransferase 4)
- Mir146a (microRNA 146a)
- Gp1ba (glycoprotein Ib platelet subunit alpha)
- Ccl2 (C-C motif chemokine ligand 2)
- Il1r1 (interleukin 1 receptor type 1)
- Plvap (plasmalemma vesicle associated protein)
- Ager (advanced glycosylation end product-specific receptor)
- Ptger3 (prostaglandin E receptor 3)
- Capn1 (calpain 1)
- Ccr2 (C-C motif chemokine receptor 2)
- Fut4 (fucosyltransferase 4)
- Gcnt1 (glucosaminyl (N-acetyl) transferase 1)
- Ptafr (platelet-activating factor receptor)
- Fadd (Fas associated via death domain)
- Plcb1 (phospholipase C beta 1)
- Pdgfd (platelet derived growth factor D)
- Ccl25 (C-C motif chemokine ligand 25)
- Sele (selectin E)
- Thy1 (Thy-1 cell surface antigen)
- Fut7 (fucosyltransferase 7)
- Itga4 (integrin subunit alpha 4)
- St3gal4 (ST3 beta-galactoside alpha-2,3-sialyltransferase 4)
- Ripor2 (RHO family interacting cell polarization regulator 2)
- Cxcl12 (C-X-C motif chemokine ligand 12)
- Icam1 (intercellular adhesion molecule 1)
- Mdk (midkine)
- Cd99l2 (CD99 molecule-like 2)
- Elane (elastase, neutrophil expressed)
- Pawr (pro-apoptotic WT1 regulator)

Identifier: GO:0002691
Parent terms: is a regulation of leukocyte migration
Regulates: regulates cellular extravasation
Child terms with annotated genes: negative regulation of cellular extravasation (11); positive regulation of cellular extravasation (23); regulation of leukocyte tethering or rolling (21); regulation of neutrophil extravasation (10); regulation of T cell extravasation (6); regulation of eosinophil extravasation (1); regulation of monocyte extravasation (7)
